NAPG (Homo sapiens): relations recorded in curated interaction databases

NAPG interacts with AAGAB (IntAct) [PMID 28877994]; AAK1 (IntAct) [PMID 28877994]; AASDHPPT (IntAct) [PMID 28877994]; ABLIM1 (IntAct) [PMID 28877994]; ACAA1 (IntAct) [PMID 28877994]; ACAT1 (IntAct) [PMID 28877994]; ACLY (IntAct) [PMID 28877994]; ACTC1 (IntAct) [PMID 28877994]; ACTG1 (IntAct) [PMID 28877994]; ACTL8 (IntAct) [PMID 28877994]; ACTN1 (IntAct) [PMID 28877994]; ACTN4 (IntAct) [PMID 28877994]; ACTR1A (IntAct) [PMID 28877994]; ACTR2 (IntAct) [PMID 28877994]; ACTR3 (IntAct) [PMID 28877994]; ADA (IntAct) [PMID 28877994]; ADD1 (IntAct) [PMID 28877994]; ADD3 (IntAct) [PMID 28877994]; ADRM1 (IntAct) [PMID 28877994]; AGO2 (IntAct) [PMID 28877994]; AHCY (IntAct) [PMID 28877994]; AHNAK (IntAct) [PMID 28877994]; AHSA1 (IntAct) [PMID 28877994]; AIMP1 (IntAct) [PMID 28877994]; AIMP2 (IntAct) [PMID 28877994].
NAPG interacts with AKAP11 (BioGRID) [PMID 26186194, 33961781]; ALDOA (IntAct) [PMID 28877994]; ALPG (IntAct) [PMID 28877994]; ALPI (IntAct) [PMID 28877994]; ANXA2 (IntAct) [PMID 28877994]; ANXA7 (IntAct) [PMID 28877994]; AP1B1 (IntAct) [PMID 28877994]; AP1G1 (IntAct) [PMID 28877994]; AP1M1 (IntAct) [PMID 28877994]; AP1M2 (IntAct) [PMID 28877994]; AP2A1 (IntAct) [PMID 28877994]; AP2A2 (IntAct) [PMID 28877994]; AP2B1 (IntAct) [PMID 28877994]; AP2M1 (IntAct) [PMID 28877994]; APOBEC3F (IntAct) [PMID 28877994]; APOE (IntAct) [PMID 28877994]; APP (BioGRID) [PMID 20205790]; ARFGAP1 (IntAct) [PMID 28877994]; ARPC1A (IntAct) [PMID 28877994]; ARPC1B (IntAct) [PMID 28877994]; ARPC2 (IntAct) [PMID 28877994]; ASH2L (IntAct) [PMID 28877994]; ATP1A1 (IntAct) [PMID 28877994]; ATP1B3 (IntAct) [PMID 28877994]; ATP6AP1 (IntAct) [PMID 28877994].
NAPG interacts with ATP6V0A1 (IntAct) [PMID 28877994]; ATP6V0D1 (IntAct) [PMID 28877994]; ATP6V1A (IntAct) [PMID 28877994]; ATP6V1C1 (IntAct) [PMID 28877994]; ATXN2L (IntAct) [PMID 28877994]; AURKA (IntAct) [PMID 28877994]; BAG5 (IntAct) [PMID 28877994]; BASP1 (IntAct) [PMID 28877994]; BET1 (IntAct/BioGRID) [PMID 29568061, 33961781]; BIN1 (IntAct) [PMID 28877994]; BMP2K (IntAct) [PMID 28877994]; BNIP1 (BioGRID) [PMID 33961781]; BOD1L1 (IntAct) [PMID 28877994]; BST2 (IntAct) [PMID 28877994]; BTF3L4 (BioGRID) [PMID 33961781]; BUB3 (IntAct) [PMID 28877994]; BZW1 (IntAct) [PMID 28877994]; C10orf88 (IntAct) [PMID 28877994]; C1QBP (IntAct) [PMID 28877994]; C1orf198 (IntAct) [PMID 28877994]; C1orf35 (IntAct) [PMID 28877994]; CADM1 (IntAct) [PMID 28877994]; CALCOCO1 (IntAct) [PMID 28877994]; CALCOCO2 (IntAct) [PMID 28877994]; CALD1 (IntAct) [PMID 28877994].
NAPG interacts with CALR (IntAct) [PMID 28877994]; CAPRIN1 (IntAct) [PMID 28877994]; CAPZA1 (IntAct) [PMID 28877994]; CAPZA2 (IntAct) [PMID 28877994]; CASK (IntAct) [PMID 28877994]; CCAR2 (IntAct) [PMID 28877994]; CCNY (IntAct) [PMID 28877994]; CCT3 (IntAct) [PMID 28877994]; CCT5 (IntAct) [PMID 28877994]; CCT6A (IntAct) [PMID 28877994]; CCT8 (IntAct) [PMID 28877994]; CD2AP (IntAct) [PMID 28877994]; CD55 (IntAct) [PMID 28877994]; CDCA3 (IntAct) [PMID 28877994]; CDH1 (IntAct) [PMID 28877994]; CEBPA (IntAct) [PMID 28877994]; CFL1 (IntAct) [PMID 28877994]; CFTR (IntAct) [PMID 36012204]; CGN (IntAct) [PMID 28877994]; CHMP4B (IntAct) [PMID 28877994]; CHORDC1 (IntAct) [PMID 28877994]; CIAO1 (IntAct) [PMID 28877994]; CIAPIN1 (IntAct) [PMID 28877994]; CKAP4 (IntAct) [PMID 28877994]; CKB (IntAct) [PMID 28877994].
NAPG interacts with CLDND1 (IntAct) [PMID 28877994]; CLINT1 (IntAct) [PMID 28877994]; CLNS1A (IntAct) [PMID 28877994]; CLTA (IntAct) [PMID 28877994]; CLTB (IntAct) [PMID 28877994]; CLTC (IntAct) [PMID 28877994]; CLU (IntAct) [PMID 28877994]; CMAS (IntAct) [PMID 28877994]; CNN2 (IntAct) [PMID 28877994]; CNN3 (IntAct) [PMID 28877994]; CNP (IntAct) [PMID 28877994]; CNTN4 (IntAct) [PMID 28877994]; COBL (IntAct) [PMID 28877994]; COBLL1 (IntAct) [PMID 28877994]; COPG1 (IntAct) [PMID 28877994]; COPS3 (IntAct) [PMID 28877994]; COPS4 (IntAct) [PMID 28877994]; CORO1B (IntAct/BioGRID) [PMID 28877994, 35831314]; CORO1C (IntAct) [PMID 28877994]; CPNE1 (IntAct) [PMID 28877994]; CPNE5 (IntAct/BioGRID) [PMID 28514442, 33961781]; CPSF3 (IntAct) [PMID 28877994]; CRACD (IntAct) [PMID 28877994]; CRKL (IntAct) [PMID 28877994]; CRYAA (BioGRID) [PMID 33961781].
NAPG interacts with CSNK1A1 (IntAct) [PMID 28877994]; CSNK1D (IntAct) [PMID 28877994]; CSNK1G3 (IntAct) [PMID 28877994]; CSNK2A1 (IntAct) [PMID 28877994]; CTNNA1 (IntAct) [PMID 28877994]; CTNNB1 (IntAct) [PMID 28877994]; CTNND1 (IntAct) [PMID 28877994]; CTTN (IntAct) [PMID 28877994]; CXADR (IntAct) [PMID 28877994]; CXXC1 (IntAct) [PMID 28877994]; DAB2 (IntAct) [PMID 28877994]; DBN1 (IntAct) [PMID 28877994]; DCAF7 (IntAct) [PMID 28877994]; DCP1A (IntAct) [PMID 28877994]; DCP1B (IntAct) [PMID 28877994]; DCUN1D3 (IntAct) [PMID 28877994]; DDX1 (IntAct) [PMID 28877994]; DDX17 (IntAct) [PMID 28877994]; DDX20 (IntAct) [PMID 28877994]; DDX21 (IntAct) [PMID 28877994]; DDX3X (IntAct) [PMID 28877994]; DDX41 (IntAct) [PMID 28877994]; DDX42 (IntAct) [PMID 28877994]; DDX5 (IntAct) [PMID 28877994]; DDX6 (IntAct) [PMID 28877994].
NAPG interacts with DENND1A (IntAct) [PMID 28877994]; DHCR7 (IntAct) [PMID 28877994]; DHPS (IntAct) [PMID 28877994]; DHX15 (IntAct) [PMID 28877994]; DICER1 (IntAct) [PMID 28877994]; DLG1 (IntAct) [PMID 28877994]; DLST (IntAct) [PMID 28877994]; DNAJA1 (IntAct) [PMID 28877994]; DNAJA2 (IntAct) [PMID 28877994]; DNAJA3 (IntAct) [PMID 28877994]; DNAJB1 (IntAct) [PMID 28877994]; DNAJB11 (IntAct) [PMID 28877994]; DNAJB12 (IntAct) [PMID 28877994]; DNAJB2 (IntAct) [PMID 28877994]; DNMBP (IntAct) [PMID 28877994]; DPP4 (IntAct) [PMID 28877994]; DRG1 (IntAct) [PMID 28877994]; DSG2 (IntAct) [PMID 28877994]; DSP (IntAct) [PMID 28877994]; EDC3 (IntAct) [PMID 28877994]; EDC4 (IntAct) [PMID 28877994]; EEF1A1 (IntAct) [PMID 28877994]; EEF1D (IntAct) [PMID 28877994]; EEF1G (IntAct) [PMID 28877994]; EEF2 (IntAct) [PMID 28877994].
NAPG interacts with EHD1 (IntAct) [PMID 28877994]; EIF2S1 (IntAct) [PMID 28877994]; EIF3A (IntAct) [PMID 28877994]; EIF3B (IntAct) [PMID 28877994]; EIF3D (IntAct) [PMID 28877994]; EIF3G (IntAct) [PMID 28877994]; EIF3H (IntAct) [PMID 28877994]; EIF3I (IntAct) [PMID 28877994]; EIF3J (IntAct) [PMID 28877994]; EIF3M (IntAct) [PMID 28877994]; EIF4A1 (IntAct) [PMID 28877994]; EIF4A3 (IntAct) [PMID 28877994]; EIF4B (IntAct) [PMID 28877994]; EIF4ENIF1 (IntAct) [PMID 28877994]; ELAVL1 (IntAct/BioGRID) [PMID 19322201, 28877994]; EMD (IntAct) [PMID 28877994]; EML4 (IntAct) [PMID 28877994]; EMP2 (IntAct) [PMID 28877994]; EPB41L1 (IntAct) [PMID 28877994]; EPB41L2 (IntAct) [PMID 28877994]; EPB41L5 (IntAct) [PMID 28877994]; EPCAM (IntAct) [PMID 28877994]; EPN1 (IntAct) [PMID 28877994]; EPN3 (IntAct) [PMID 28877994]; EPRS1 (IntAct) [PMID 28877994].
NAPG interacts with EPS15 (IntAct) [PMID 28877994]; EPS15L1 (IntAct) [PMID 28877994]; EPS8L2 (IntAct) [PMID 28877994]; EPSTI1 (IntAct) [PMID 28877994]; ERAL1 (IntAct) [PMID 28877994]; ERLIN1 (IntAct) [PMID 28877994]; ERLIN2 (IntAct) [PMID 28877994]; ERP44 (IntAct) [PMID 28877994]; EXOSC7 (IntAct) [PMID 28877994]; EXOSC8 (IntAct) [PMID 28877994]; EZR (IntAct) [PMID 28877994]; FAIM (BioGRID) [PMID 33961781]; FAM177A1 (IntAct/BioGRID) [PMID 28514442, 33961781]; FAM221A (IntAct) [PMID 28877994]; FARP1 (IntAct) [PMID 28877994]; FASN (IntAct) [PMID 28877994]; FBXO22 (IntAct) [PMID 28877994]; FCHO2 (IntAct) [PMID 28877994]; FDFT1 (IntAct) [PMID 28877994]; FH (IntAct) [PMID 28877994]; FLII (IntAct) [PMID 28877994]; FLNA (IntAct) [PMID 28877994]; FLOT1 (IntAct) [PMID 28877994]; FLOT2 (IntAct) [PMID 28877994]; FMN1 (IntAct/BioGRID) [PMID 28514442, 33961781].
NAPG interacts with FMNL2 (IntAct) [PMID 28877994]; FMR1 (IntAct) [PMID 28877994]; FN1 (IntAct/BioGRID) [PMID 19738201]; FN3K (IntAct) [PMID 28877994]; FOLR1 (IntAct) [PMID 28877994]; FUS (IntAct) [PMID 28877994]; FXR1 (IntAct) [PMID 28877994]; G3BP1 (IntAct) [PMID 28877994]; G3BP2 (IntAct) [PMID 28877994]; GAK (IntAct) [PMID 28877994]; GANAB (IntAct) [PMID 28877994]; GAPDH (IntAct) [PMID 28877994]; GDI2 (IntAct) [PMID 28877994]; GEMIN2 (IntAct) [PMID 28877994]; GEMIN4 (IntAct) [PMID 28877994]; GEMIN5 (IntAct) [PMID 28877994]; GEMIN8 (IntAct) [PMID 28877994]; GGH (IntAct) [PMID 28877994]; GIPC1 (IntAct) [PMID 28877994]; GJA1 (IntAct) [PMID 28877994]; GLDC (IntAct) [PMID 28877994]; GLG1 (IntAct) [PMID 28877994]; GLRX3 (IntAct) [PMID 28877994]; GNA11 (IntAct) [PMID 28877994]; GNA13 (IntAct) [PMID 28877994].
NAPG interacts with GNAI2 (IntAct) [PMID 28877994]; GNAI3 (IntAct) [PMID 28877994]; GNAQ (IntAct) [PMID 28877994]; GNAS (IntAct) [PMID 28877994]; GNB1 (IntAct) [PMID 28877994]; GNB2 (IntAct) [PMID 28877994]; GNPDA1 (IntAct) [PMID 28877994]; GPC1 (IntAct) [PMID 28877994]; GPC3 (IntAct) [PMID 28877994]; GPM6A (BioGRID) [PMID 33961781]; GPRC5A (IntAct) [PMID 28877994]; GPRC5C (IntAct) [PMID 28877994]; GSN (IntAct) [PMID 28877994]; GTF2I (IntAct) [PMID 28877994]; GULP1 (IntAct) [PMID 28877994]; GYPA (BioGRID) [PMID 33961781]; H1-2 (IntAct) [PMID 28877994]; H1-5 (IntAct) [PMID 28877994]; HADHA (IntAct) [PMID 28877994]; HADHB (IntAct) [PMID 28877994]; HAX1 (BioGRID) [PMID 33961781]; HCFC1 (IntAct) [PMID 28877994]; HDLBP (IntAct) [PMID 28877994]; HELZ (IntAct) [PMID 28877994]; HIP1 (IntAct) [PMID 28877994].
NAPG interacts with HLA-A (IntAct) [PMID 28877994]; HNRNPA0 (IntAct) [PMID 28877994]; HNRNPA1 (IntAct) [PMID 28877994]; HNRNPA2B1 (IntAct) [PMID 28877994]; HNRNPA3 (IntAct) [PMID 28877994]; HNRNPAB (IntAct) [PMID 28877994]; HNRNPC (IntAct) [PMID 28877994]; HNRNPD (IntAct) [PMID 28877994]; HNRNPDL (IntAct) [PMID 28877994]; HNRNPF (IntAct) [PMID 28877994]; HNRNPH3 (IntAct) [PMID 28877994]; HNRNPK (IntAct) [PMID 28877994]; HNRNPL (IntAct) [PMID 28877994]; HNRNPM (IntAct) [PMID 28877994]; HSD17B4 (IntAct) [PMID 28877994]; HSDL2 (IntAct) [PMID 28877994]; HSP90AA1 (IntAct) [PMID 28877994]; HSP90AB1 (IntAct) [PMID 28877994]; HSP90B1 (IntAct) [PMID 28877994]; HSPA1A (IntAct/BioGRID) [PMID 28877994, 32687490]; HSPA1B (IntAct/BioGRID) [PMID 28877994, 32687490]; HSPA5 (IntAct) [PMID 28877994]; HSPA7 (BioGRID) [PMID 32687490]; HSPA8 (IntAct/BioGRID) [PMID 28877994, 32687490]; HSPA9 (IntAct) [PMID 28877994].
NAPG interacts with HSPBP1 (IntAct) [PMID 28877994]; HSPD1 (IntAct) [PMID 28877994]; HSPH1 (IntAct) [PMID 28877994]; HULC (BioGRID) [PMID 32572027]; HYCC1 (IntAct) [PMID 28877994]; IARS1 (IntAct) [PMID 28877994]; IDH1 (IntAct) [PMID 28877994]; IGF2BP1 (IntAct) [PMID 28877994]; IGF2BP2 (IntAct) [PMID 28877994]; IGF2BP3 (IntAct) [PMID 28877994]; ILF2 (IntAct) [PMID 28877994]; INPP5A (IntAct) [PMID 28877994]; IQGAP1 (IntAct) [PMID 28877994]; ITM2B (IntAct) [PMID 28877994]; JUP (IntAct) [PMID 28877994]; KCTD3 (IntAct) [PMID 28877994]; KHDRBS1 (IntAct) [PMID 28877994]; KHSRP (IntAct) [PMID 28877994]; KIF5B (IntAct) [PMID 28877994]; KIN (IntAct) [PMID 28877994]; KPNA1 (IntAct) [PMID 28877994]; KPNA3 (IntAct) [PMID 28877994]; KPNB1 (IntAct) [PMID 28877994]; LACTB (IntAct) [PMID 28877994]; LAD1 (IntAct) [PMID 28877994].
NAPG interacts with LARP1 (IntAct) [PMID 28877994]; LASP1 (IntAct) [PMID 28877994]; LDHA (IntAct) [PMID 28877994]; LDHB (IntAct) [PMID 28877994]; LGALS8 (IntAct) [PMID 28877994]; LIMA1 (IntAct) [PMID 28877994]; LIMCH1 (IntAct) [PMID 28877994]; LMNA (IntAct) [PMID 28877994]; LMNB1 (IntAct) [PMID 28877994]; LMO7 (IntAct) [PMID 28877994]; LRPAP1 (IntAct) [PMID 28877994]; LRPPRC (IntAct) [PMID 28877994]; LRRC59 (IntAct) [PMID 28877994]; LSM11 (IntAct) [PMID 28877994]; LSM14A (IntAct) [PMID 28877994]; LSM6 (BioGRID) [PMID 22939629]; LUZP1 (IntAct) [PMID 28877994]; MALSU1 (IntAct) [PMID 28877994]; MAP4 (IntAct) [PMID 28877994]; MAP7D2 (IntAct) [PMID 28877994]; MAPK1 (IntAct) [PMID 28877994]; MAPK14 (IntAct) [PMID 28877994]; MAPT (IntAct) [PMID 35063084]; MARCKS (IntAct) [PMID 28877994]; MARCKSL1 (IntAct) [PMID 28877994].
NAPG interacts with MATR3 (IntAct) [PMID 28877994]; MCM3 (IntAct) [PMID 28877994]; MCM5 (IntAct) [PMID 28877994]; MDFI (BioGRID) [PMID 33961781]; MDH1 (IntAct) [PMID 28877994]; MDH2 (IntAct) [PMID 28877994]; MED4 (IntAct) [PMID 28877994]; MFGE8 (IntAct) [PMID 28877994]; MICALL1 (IntAct) [PMID 28877994]; MISP (IntAct) [PMID 28877994]; MOCOS (IntAct) [PMID 28877994]; MOV10 (IntAct) [PMID 28877994]; MPRIP (IntAct) [PMID 28877994]; MSI2 (IntAct) [PMID 28877994]; MTR (BioGRID) [PMID 22939629]; MTUS1 (IntAct) [PMID 28877994]; MTUS2 (IntAct) [PMID 28877994]; MVP (IntAct) [PMID 28877994]; MYH9 (IntAct) [PMID 28877994]; MYL12B (IntAct) [PMID 28877994]; MYL6 (IntAct) [PMID 28877994]; MYO18A (IntAct) [PMID 28877994]; MYO1B (IntAct) [PMID 28877994]; MYO1D (IntAct) [PMID 28877994]; MYO6 (IntAct) [PMID 28877994].
NAPG interacts with MYOF (IntAct) [PMID 28877994]; NACA (IntAct) [PMID 28877994]; NAGK (IntAct) [PMID 28877994]; NAP1L1 (IntAct) [PMID 28877994]; NAPA (IntAct/BioGRID) [PMID 26186194, 28514442, 28877994, 30833792, 33961781, 35271311]; NAPB (BioGRID) [PMID 33961781]; NBAS (IntAct/BioGRID) [PMID 26186194, 28514442, 33961781]; NCBP1 (IntAct) [PMID 28877994]; NCL (IntAct) [PMID 28877994]; NDE1 (IntAct) [PMID 28877994]; NDUFS2 (IntAct) [PMID 28877994]; NECAP1 (IntAct) [PMID 28877994]; NHERF2 (IntAct) [PMID 28877994]; NPM1 (IntAct) [PMID 28877994]; NSF (IntAct/BioGRID/HPRD) [PMID 12554740, 20562859, 28877994, 33961781, 35271311]; NUDC (IntAct) [PMID 28877994]; NUDT1 (BioGRID) [PMID 33961781]; NUFIP1 (BioGRID) [PMID 33961781]; NUFIP2 (IntAct) [PMID 28877994]; NUMB (IntAct) [PMID 28877994]; NWD1 (IntAct) [PMID 28877994]; OAS1 (IntAct) [PMID 28877994]; OAT (IntAct) [PMID 28877994]; OCLN (IntAct) [PMID 28877994]; OCRL (IntAct) [PMID 28877994].
NAPG interacts with ODR4 (BioGRID) [PMID 33961781]; OGT (IntAct) [PMID 28877994]; OLA1 (IntAct) [PMID 28877994]; OPRD1 (BioGRID) [PMID 28388416]; OSBPL8 (IntAct) [PMID 28877994]; P4HB (IntAct) [PMID 28877994]; PA2G4 (IntAct) [PMID 28877994]; PABPC1 (IntAct) [PMID 28877994]; PACSIN2 (IntAct) [PMID 28877994]; PAICS (IntAct) [PMID 28877994]; PALM (IntAct) [PMID 28877994]; PALM2AKAP2 (IntAct) [PMID 28877994]; PALM3 (IntAct) [PMID 28877994]; PALS1 (IntAct) [PMID 28877994]; PATL1 (IntAct) [PMID 28877994]; PAWR (IntAct) [PMID 28877994]; PBXIP1 (IntAct) [PMID 28877994]; PCBP1 (IntAct) [PMID 28877994]; PCBP2 (IntAct) [PMID 28877994]; PCNA (IntAct) [PMID 28877994]; PCYT1A (IntAct) [PMID 28877994]; PDHA1 (IntAct) [PMID 28877994]; PDLIM1 (IntAct) [PMID 28877994]; PDLIM2 (IntAct) [PMID 28877994]; PGD (IntAct) [PMID 28877994].
NAPG interacts with PGK1 (IntAct) [PMID 28877994]; PHB2 (IntAct) [PMID 28877994]; PHGDH (IntAct) [PMID 28877994]; PICALM (IntAct) [PMID 28877994]; PIK3C2A (IntAct) [PMID 28877994]; PIPOX (IntAct/BioGRID) [PMID 26186194, 28514442, 33961781]; PLBD1 (IntAct) [PMID 28877994]; PLEKHA4 (BioGRID) [PMID 31091453]; PLEKHA7 (IntAct) [PMID 28877994]; PLEKHG3 (IntAct) [PMID 28877994]; PLIN3 (IntAct) [PMID 28877994]; PLS1 (IntAct) [PMID 28877994]; PLS3 (IntAct) [PMID 28877994]; PNN (IntAct) [PMID 28877994]; POLDIP2 (IntAct) [PMID 28877994]; PON2 (IntAct) [PMID 28877994]; POTEE (IntAct) [PMID 28877994]; PPA1 (IntAct) [PMID 28877994]; PPL (IntAct) [PMID 28877994]; PPME1 (IntAct) [PMID 28877994]; PPP1CA (IntAct) [PMID 28877994]; PPP1CB (IntAct) [PMID 28877994]; PPP1R12A (IntAct) [PMID 28877994]; PPP1R9B (IntAct) [PMID 28877994]; PPP2CB (IntAct) [PMID 28877994].
NAPG interacts with PPP2R1A (IntAct) [PMID 28877994]; PRAG1 (BioGRID) [PMID 33961781]; PRKACA (IntAct) [PMID 28877994]; PRKACB (IntAct/BioGRID) [PMID 26186194, 28514442, 33961781]; PRKAG1 (IntAct) [PMID 28877994]; PRKAR1B (IntAct/BioGRID) [PMID 26186194, 28514442, 33961781]; PRMT1 (IntAct) [PMID 28877994]; PRMT5 (IntAct) [PMID 28877994]; PROCR (IntAct) [PMID 28877994]; PRPSAP2 (IntAct/BioGRID) [PMID 28514442, 28877994, 33961781]; PRSS8 (IntAct) [PMID 28877994]; PSMC5 (IntAct) [PMID 28877994]; PSMC6 (IntAct) [PMID 28877994]; PSMD11 (IntAct) [PMID 28877994]; PSMD13 (IntAct) [PMID 28877994]; PSMD6 (IntAct) [PMID 28877994]; PSMD7 (IntAct) [PMID 28877994]; PTBP1 (IntAct) [PMID 28877994]; PTP4A2 (BioGRID) [PMID 36300783]; PURA (IntAct) [PMID 28877994]; QARS1 (IntAct) [PMID 28877994]; QPRT (IntAct) [PMID 28877994]; RAB11FIP5 (BIND/BioGRID/HPRD) [PMID 11278501, 12554740, 33961781]; RABIF (BioGRID) [PMID 33961781]; RAE1 (IntAct) [PMID 28877994].
NAPG interacts with RAI14 (IntAct) [PMID 28877994]; RALBP1 (IntAct) [PMID 28877994]; RALY (IntAct) [PMID 28877994]; RARS1 (IntAct) [PMID 28877994]; RBBP5 (IntAct) [PMID 28877994]; RBM4 (IntAct) [PMID 28877994]; RCN1 (IntAct) [PMID 28877994]; RDX (IntAct) [PMID 28877994]; REPS1 (IntAct) [PMID 28877994]; RFC4 (IntAct) [PMID 28877994]; RHOG (IntAct) [PMID 33513601]; RNH1 (IntAct) [PMID 28877994]; RP2 (IntAct) [PMID 28877994]; RPL4 (IntAct) [PMID 28877994]; RPL5 (IntAct) [PMID 28877994]; RPL6 (IntAct) [PMID 28877994]; RPLP0 (IntAct) [PMID 28877994]; RPN1 (IntAct) [PMID 28877994]; RPRD1B (IntAct) [PMID 28877994]; RPSA (IntAct) [PMID 28877994]; RRBP1 (IntAct) [PMID 28877994]; RSPRY1 (IntAct) [PMID 28877994]; RTF2 (IntAct) [PMID 28877994]; SAFB (IntAct) [PMID 28877994]; SCFD1 (BioGRID) [PMID 33961781].
NAPG interacts with SCFD2 (IntAct/BioGRID) [PMID 26186194, 28514442, 33961781]; SDC4 (IntAct) [PMID 28877994]; SEC13 (IntAct) [PMID 28877994]; SEC22B (IntAct/BioGRID) [PMID 28514442, 33961781]; SEC23A (IntAct) [PMID 28877994]; SEC23B (IntAct) [PMID 28877994]; SEC24C (IntAct) [PMID 28877994]; SEH1L (IntAct) [PMID 28877994]; SEMA7A (IntAct) [PMID 28877994]; SEPHS1 (IntAct) [PMID 28877994]; SEPTIN2 (IntAct) [PMID 28877994]; SEPTIN7 (IntAct) [PMID 28877994]; SERPINB1 (IntAct) [PMID 28877994]; SERPINH1 (IntAct) [PMID 28877994]; SET (IntAct) [PMID 28877994]; SETD1A (IntAct) [PMID 28877994]; SF1 (IntAct) [PMID 28877994]; SFPQ (IntAct) [PMID 28877994]; SGF29 (IntAct) [PMID 28877994]; SGTA (IntAct) [PMID 28877994]; SH3GL1 (IntAct) [PMID 28877994]; SH3KBP1 (IntAct) [PMID 28877994]; SHKBP1 (IntAct) [PMID 28877994]; SIPA1L3 (IntAct) [PMID 28877994]; SLBP (IntAct) [PMID 28877994].
NAPG interacts with SLC2A1 (IntAct) [PMID 28877994]; SLC2A3 (IntAct) [PMID 28877994]; SLC3A2 (IntAct) [PMID 28877994]; SLC51A (BioGRID) [PMID 26496610]; SMN1 (IntAct) [PMID 28877994]; SMN2 (IntAct) [PMID 28877994]; SMPDL3B (IntAct) [PMID 28877994]; SMTN (IntAct) [PMID 28877994]; SNAP29 (BioGRID) [PMID 33961781]; SNAP47 (BioGRID) [PMID 33961781]; SNRNP70 (IntAct) [PMID 28877994]; SNW1 (IntAct) [PMID 28877994]; SNX9 (IntAct) [PMID 28877994]; SORBS1 (IntAct) [PMID 28877994]; SORBS2 (IntAct) [PMID 28877994]; SORBS3 (IntAct) [PMID 28877994]; SORD (IntAct) [PMID 28877994]; SPECC1 (IntAct) [PMID 28877994]; SPECC1L (IntAct) [PMID 28877994]; SPINT1 (IntAct) [PMID 28877994]; SPRTN (IntAct/BioGRID) [PMID 28514442]; SPTAN1 (IntAct) [PMID 28877994]; SPTBN1 (IntAct) [PMID 28877994]; SQSTM1 (IntAct) [PMID 28877994]; SRC (IntAct) [PMID 28877994].
NAPG interacts with SRRM2 (IntAct) [PMID 28877994]; SRRT (IntAct) [PMID 28877994]; SSB (IntAct) [PMID 28877994]; SSR1 (IntAct) [PMID 28877994]; STARD10 (IntAct) [PMID 28877994]; STOML2 (IntAct) [PMID 28877994]; STON2 (IntAct) [PMID 28877994]; STRAP (IntAct) [PMID 28877994]; STUB1 (IntAct) [PMID 28877994]; STX10 (BioGRID) [PMID 33961781]; STX12 (IntAct/BioGRID) [PMID 26186194, 28514442, 33961781, 35271311]; STX16 (BioGRID) [PMID 33961781]; STX18 (BioGRID) [PMID 33961781]; STX3 (IntAct) [PMID 28877994]; STX5 (BioGRID) [PMID 33961781]; STX6 (IntAct/BioGRID) [PMID 26186194, 28514442, 33961781]; STX7 (IntAct/BioGRID) [PMID 26186194, 28514442, 33961781, 35271311]; STX8 (IntAct/BioGRID/HPRD) [PMID 10683148, 26186194, 28514442, 33961781]; STXBP5 (BioGRID) [PMID 33961781]; STXBP6 (IntAct/BioGRID) [PMID 28514442, 33961781]; SUGP1 (IntAct) [PMID 28877994]; SUGT1 (IntAct) [PMID 28877994]; SYNCRIP (IntAct) [PMID 28877994]; SYNJ1 (IntAct) [PMID 28877994]; SYNPO (IntAct) [PMID 28877994].
NAPG interacts with TALDO1 (IntAct) [PMID 28877994]; TARDBP (IntAct) [PMID 28877994]; TBC1D2 (IntAct) [PMID 28877994]; TBC1D4 (IntAct) [PMID 28877994]; TBL1XR1 (IntAct) [PMID 28877994]; TBL2 (IntAct) [PMID 28877994]; TCEA1 (IntAct) [PMID 28877994]; TCOF1 (IntAct) [PMID 28877994]; TFG (IntAct) [PMID 28877994]; TFRC (IntAct) [PMID 28877994]; THG1L (IntAct) [PMID 28877994]; THOC6 (IntAct) [PMID 28877994]; THRSP (BioGRID) [PMID 33961781]; TIMM50 (IntAct) [PMID 28877994]; TJP1 (IntAct) [PMID 28877994]; TJP2 (IntAct) [PMID 28877994]; TJP3 (IntAct) [PMID 28877994]; TMEM43 (IntAct) [PMID 28877994]; TMOD1 (IntAct) [PMID 28877994]; TMOD3 (IntAct) [PMID 28877994]; TMPO (IntAct) [PMID 28877994]; TNKS1BP1 (IntAct) [PMID 28877994]; TNRC6A (IntAct) [PMID 28877994]; TNRC6B (IntAct) [PMID 28877994]; TOM1 (IntAct) [PMID 28877994].
NAPG interacts with TOMM40 (IntAct) [PMID 28877994]; TPM1 (IntAct) [PMID 28877994]; TRIM28 (IntAct) [PMID 28877994]; TRIM67 (BioGRID) [PMID 36215168]; TRIOBP (IntAct) [PMID 28877994]; TUBA1B (IntAct) [PMID 28877994]; TUBG1 (BioGRID) [PMID 11278501]; TUFM (IntAct) [PMID 28877994]; TWF1 (IntAct) [PMID 28877994]; TWF2 (IntAct) [PMID 28877994]; TYMS (BioGRID) [PMID 33961781]; UACA (IntAct) [PMID 28877994]; UBB (IntAct) [PMID 28877994]; UBE3B (BioGRID) [PMID 35271311]; UBXN1 (IntAct) [PMID 28877994]; UFSP2 (IntAct/BioGRID) [PMID 28514442, 33961781]; UNC45A (IntAct) [PMID 28877994]; USE1 (BioGRID) [PMID 33961781]; USP5 (IntAct) [PMID 28877994]; USP7 (IntAct) [PMID 28877994]; VAMP2 (BioGRID) [PMID 33961781]; VAMP3 (BioGRID) [PMID 33961781]; VAMP4 (IntAct/BioGRID) [PMID 26186194, 28514442, 33961781]; VAMP5 (IntAct/BioGRID) [PMID 30833792, 33961781]; VAMP7 (BioGRID) [PMID 33961781].
NAPG interacts with VAMP8 (BioGRID) [PMID 33961781]; VCL (IntAct) [PMID 28877994]; VCP (IntAct) [PMID 28877994]; VIL1 (IntAct) [PMID 28877994]; VPS25 (BioGRID) [PMID 33961781]; VPS26A (IntAct) [PMID 28877994]; VPS37B (IntAct) [PMID 28877994]; VPS45 (BioGRID) [PMID 33961781]; VTA1 (IntAct) [PMID 28877994]; VTI1A (BioGRID) [PMID 33961781, 35271311]; VTI1B (IntAct/BioGRID) [PMID 26186194, 28514442, 33961781]; WASH3P (BioGRID) [PMID 33961781]; WDR1 (IntAct) [PMID 28877994]; WDR18 (IntAct) [PMID 28877994]; WDR5 (IntAct) [PMID 28877994]; WDR77 (IntAct) [PMID 28877994]; WDR82 (IntAct) [PMID 28877994]; XRCC1 (IntAct) [PMID 28877994]; XRCC5 (IntAct) [PMID 28877994]; XRCC6 (IntAct) [PMID 28877994]; XRN1 (IntAct) [PMID 28877994]; XRN2 (IntAct) [PMID 28877994]; YAP1 (IntAct) [PMID 28877994]; YBX1 (IntAct) [PMID 28877994]; YES1 (IntAct) [PMID 28877994].
NAPG interacts with YKT6 (BioGRID) [PMID 33961781]; YWHAE (IntAct) [PMID 28877994]; ZBED1 (IntAct) [PMID 28877994]; ZCCHC3 (IntAct) [PMID 28877994]; ZNF703 (IntAct) [PMID 28877994]; ZRANB1 (BioGRID) [PMID 35944360].